Gene set: PMC8006316-Table 2.Xlsx-Mock X Orov DOWN-NSG ID
Species: Homo sapiens
Database: Enrichr library Rummagene signatures
Study: PMC8006316
Set type: gene sets mined from supplementary tables of open-access papers
Resource: https://rummagene.com/

Labelled down (1839):
A2M, ABAT, ABCA12, ABCA4, ABCA7, ABCA9, ABCB1, ABCB4, ABCC2, ABCC3, ABCC6, ABCG2, ABHD13, ABR, ABRA, ABTB2, ACAP3, ACER2, ACHE, ACKR3, ACKR4, ACOT12, ACOT13, ACTN2, ACVR1C,
ACVRL1, ADAM11, ADAM28, ADAM32, ADAM33, ADAM8, ADAMTS13, ADAMTS14, ADAMTS18, ADAMTS3, ADAMTS4, ADAMTS7, ADAMTS9, ADAMTSL4, ADAT2, ADCY10, ADCY2, ADCY3, ADCY5, ADGRB2, ADGRF3, ADGRF4, ADGRG6, ADGRL1, ADGRV1,
ADH1A, ADH1B, ADH1C, ADHFE1, ADORA2A, ADRA2C, ADSS1, AFF2, AFP, AGAP1, AGBL2, AGBL3, AGO2, AGRN, AHRR, AIFM2, AK1, AKAP12, AKAP17A, AKAP17BP, AKNAD1, AKR1B10, AKR1B15, AKR7A2, AKR7A3,
AKR7L, ALB, ALDH8A1, ALDOB, ALG5, ALOX12, ALPK3, ALPL, ALS2CL, AMMECR1, AMY1A, AMY1B, AMY1C, AMY2A, AMY2B, ANGPTL1, ANGPTL2, ANGPTL4, ANKAR, ANKDD1A, ANKDD1B, ANKHD1, ANKHD1-EIF4EBP3, ANKRD10, ANKRD13B,
ANKRD40CL, ANKRD65, ANKRD9, ANKS1B, ANO8, ANPEP, ANXA10, ANXA2R, AOC2, AOC3, AP1G2, APLF, APOB, APOBEC3B, APOBEC3D, APOBEC3F, APOBEC3G, APOBEC3H, APOL1, APOL2, APOLD1, AQP1, ARAP2, ARFGAP1, ARFGEF3,
ARHGAP23, ARHGAP27, ARHGAP4, ARHGAP44, ARHGAP45, ARHGEF16, ARHGEF40, ARL5B, ARMCX4, ARPP21, ARR3, ARTN, ASGR1, ASIC3, ASIC4, ASPDH, ATP10A, ATP13A3, ATP1A2, ATP1A4, ATP2A1, ATP2A3, ATP2B2, ATP2B3, ATP2C2,
ATP6V0A4, ATP8B4, ATR, ATRNL1, AVIL, AXDND1, B3GALNT1, B3GALT1, B4GALNT3, B4GALNT4, B4GALT5, B4GALT6, BACH2, BAHCC1, BAIAP2L2, BATF2, BATF3, BCAM, BCL2L11, BCL2L2, BCO2, BDKRB2, BEAN1, BEST3, BICD1,
BIRC2, BIRC3, BIRC8, BMAL2, BMP2, BMP5, BMP6, BMP8A, BMP8B, BMPR1B, BRICD5, BTAF1, BTBD16, BTBD19, BTLA, BTN1A1, C2CD2, C3, C5AR1, C5AR2, C7, C9, CA14, CACNA1A, CACNA1E,
CACNA1H, CACNA2D4, CALB1, CAMK2A, CAMK2B, CAMK2N1, CAMK4, CAMTA2, CAPN11, CAPN13, CAPN15, CAPN3, CAPN8, CAPN9, CAPS2, CARD10, CARD14, CASKIN1, CASP1, CASP8, CASR, CASS4, CATSPERB, CATSPERE, CATSPERG,
CATSPERT, CAVIN4, CBARP, CBFB, CBLN3, CBX6, CCDC13, CCDC146, CCDC148, CCDC150, CCDC17, CCDC170, CCDC194, CCDC200, CCDC38, CCDC40, CCDC57, CCDC62, CCDC73, CCDC78, CCDC88C, CCL2, CCL5, CCND1, CCNI,
CCNL2, CCSER1, CD14, CD200, CD248, CD274, CD28, CD36, CD38, CD7, CD79B, CD93, CDADC1, CDC14A, CDH20, CDH23, CDH24, CDHR3, CDHR4, CDK18, CDK5R1, CDKL2, CDKL4, CDKN1C, CDT1,
CEACAM19, CEL, CELSR1, CELSR2, CELSR3, CEND1, CEP170B, CEP295NL, CES4A, CFAP299, CFAP43, CFAP45, CFAP53, CFAP54, CFAP57, CFAP58, CFAP70, CFAP91, CFB, CFHR1, CFHR2, CFHR3, CFHR4, CFLAR, CFP,
CGNL1, CH25H, CHD5, CHEK2, CHERP, CHMP1B, CHPF2, CHRM5, CHRNA10, CHRNB2, CHST11, CHST2, CHSY1, CIC, CIITA, CILP, CKM, CLCA1, CLCA2, CLCA4, CLCF1, CLDN18, CLDN23, CLEC18A, CLEC18B,
CLEC18C, CLIC6, CLIP2, CLK1, CLSTN3, CMIP, CMPK2, CMYA5, CNBD2, CNTF, CNTN2, CNTN3, COL11A2, COL13A1, COL16A1, COL17A1, COL18A1, COL20A1, COL24A1, COL25A1, COL27A1, COL4A2, COL5A3, COL6A6, COL7A1,
COL8A2, COL9A2, COLEC11, CORO6, CP, CPB2, CPEB3, CPEB4, CPLX4, CPM, CPNE2, CPNE5, CPNE7, CPXM1, CRB1, CRB2, CREB5, CREG2, CRISPLD2, CRTAM, CRY2, CRYBB2, CRYGS, CSAD, CSDC2,
CSF1, CSGALNACT2, CSPG5, CSRNP1, CSTF3, CTSS, CUBN, CXADR, CXCL1, CXCL10, CXCL11, CXCL2, CXCL3, CXCL9, CYB5D2, CYP17A1, CYP1A1, CYP26A1, CYP27B1, CYP2E1, CYP7A1, CYSLTR2, CYTH1, CYTH2, D2HGDH,
DACT3, DAPK2, DAPP1, DBNDD1, DCAF4, DCAF4L1, DCAF4L2, DCC, DCHS1, DCLK1, DCLK3, DCP1A, DCST2, DDX39B, DDX60, DENND1B, DENND2A, DGKG, DGKH, DGKQ, DHODH, DHX35, DHX58, DICER1, DIPK2B,
DISC1, DKK2, DLEC1, DLG2, DMC1, DMTF1, DMWD, DNAAF1, DNAH1, DNAH12, DNAH14, DNAH17, DNAH5, DNAH7, DNAH8, DNAI3, DNAI4, DNHD1, DNM3, DOCK4, DOCK6, DOT1L, DPP4, DPY19L2, DPY19L2P1,
DPY19L2P2, DRC1, DTNB, DTX1, DTX2, DTX3L, DTX4, DUOX1, DUOX2, DUSP4, DUSP5, DYNLT4, DZIP1L, EBF4, ECT2L, EFCAB8, EFHD2, EGFLAM, EGR2, EGR3, EHBP1L1, ELAPOR1, ELF3, ELK3, ELK4,
ELMO3, ELOVL3, ELOVL7, EMCN, EME2, EMID1, EML6, ENO3, ENTPD7, ENTREP1, ENTREP2, EPB41L1, EPHA4, EPHB6, EPPK1, EPSTI1, ERBB4, EREG, ESRP2, ESRRB, ETNK1, ETS2, ETV3, EXTL3, F11R,
F13B, F3, F5, FAM124A, FAM131B, FAM171B, FAM180A, FAM184B, FAM20C, FAM216B, FAM222A, FAM47E, FAM47E-STBD1, FAM53A, FAM53B, FAM81B, FANK1, FAP, FASN, FAT2, FBN2, FBRSL1, FBXL13, FBXL16, FBXL17,
FBXO39, FCGBP, FER1L5, FER1L6, FGD5, FGF12, FGF2, FGF5, FGFR1, FGGY, FGL2, FGR, FHIP1A, FHL3, FHOD1, FKRP, FLACC1, FLCN, FLT4, FLVCR1, FMNL1, FMO3, FNDC11, FNDC3A, FNDC7,
FOSB, FOSL1, FRAS1, FREM1, FREM2, FRMD4B, FRMD8, FRMD8P1, FRMPD1, FRRS1L, FRZB, FSCN2, FSD1L, FSD2, FXYD1, FYB1, FZD9, GABBR1, GABRE, GABRR2, GADL1, GAK, GAL3ST3, GAL3ST4, GALNT14,
GARIN1A, GARIN1B, GAS2, GATAD2A, GATM, GBP1, GBP2, GBP3, GBP4, GBP5, GBP7, GCA, GCG, GCH1, GCM1, GCNT2, GCSAM, GDF9, GEM, GFPT2, GFRAL, GGT7, GIPC2, GIPC3, GIPR,
GJA3, GJB3, GJC2, GLI2, GLI3, GLIS1, GLIS2, GMNC, GMPR, GNAL, GNAZ, GNB4, GNG4, GNG7, GNMT, GNRH1, GP1BA, GPATCH2L, GPBAR1, GPC1, GPR153, GPR156, GPR160, GPR183, GPR3,
GPR34, GPR61, GPR85, GPRC5A, GPRC5B, GPRC5D, GPRIN3, GPSM1, GPT, GPX3, GRAMD1C, GRAMD2A, GRIA4, GRIK4, GRIK5, GRIN2B, GRIN3A, GRIN3B, GRIP1, GRIP2, GRK3, GRM5, GSDMC, GSTM2, GSTO2,
GTPBP1, GUCA1B, GUCY2C, GUCY2F, GULP1, GYS2, HAP1, HAS3, HAUS7, HBE1, HBEGF, HCFC1R1, HCLS1, HCN2, HCN4, HCRTR2, HDAC4, HDAC9, HDX, HEATR4, HEATR5B, HEATR9, HECW2, HELB, HELZ2,
HEPHL1, HERC6, HGF, HHIPL2, HIP1R, HIPK2, HIPK3, HIVEP2, HIVEP3, HLA-DOB, HLF, HMGA2, HMGCLL1, HMGCR, HMGCS1, HOPX, HP, HPR, HPX, HR, HSD17B14, HSD17B7, HSF4, HSPB9, HSPBAP1,
HTR2A, HTRA2, HUNK, HYCC2, HYDIN, HYPK, IDNK, IDO1, IFI35, IFI44, IFI44L, IFIH1, IFIT1, IFIT1B, IFIT2, IFIT3, IFITM1, IFITM3, IFNB1, IFNL1, IFNL2, IFNL3, IFT80, IGDCC3, IGF2,
IGFN1, IGSF11, IGSF9B, IL11, IL11RA, IL12RB2, IL15RA, IL16, IL17D, IL18BP, IL18R1, IL18RAP, IL1R2, IL1RAP, IL23A, IL36R, IL3RA, IL6, IL7, IL7R, IMPG1, IMPG2, INF2, ING5, INSIG1,
INSM2, INSRR, INSYN2B, INTS1, INTS2, IQGAP2, IQSEC1, IQSEC3, IQUB, IRAK2, IRF2BPL, IRF7, IRS2, ISG15, ISG20, ISLR2, ITGA10, ITGA2, ITGA2B, ITGA9, ITGAM, ITGB4, ITGB8, ITPK1, ITPKB,
IZUMO1R, IZUMO4, JAG2, JAK2, JARID2, JUP, KANK3, KAT2A, KBTBD8, KCNB1, KCND1, KCNH1, KCNH3, KCNH5, KCNH7, KCNIP2, KCNJ10, KCNJ12, KCNJ14, KCNJ18, KCNK3, KCNK9, KCNMB4, KCNN3, KCNQ1,
KCNQ3, KCNQ5, KCTD19, KDM4D, KDM4E, KDM4F, KDM6B, KDR, KIAA0319, KIAA1217, KIAA1549, KIAA1549L, KIAA1671, KIAA2012, KIF17, KIF26B, KIF5C, KIF6, KIFC2, KL, KLB, KLC3, KLF17, KLHDC1, KLHL15,
KLHL2, KLHL29, KLHL31, KLKB1, KLRD1, KPNA7, KPTN, KRTCAP3, KSR1, KYNU, L1CAM, L3MBTL1, LAMA5, LAP3, LAT2, LATS2, LCAT, LDHAL6A, LDHAL6B, LDLR, LEAP2, LEFTY2, LEKR1, LENG8, LETM2,
LGALS9, LGALS9B, LGALS9C, LGI4, LGR4, LHX9, LIF, LIFR, LIMD1, LIME1, LLGL1, LMNTD2, LMO2, LMOD3, LNP1, LNPEP, LONRF1, LONRF3, LPAR1, LPAR2, LRFN3, LRGUK, LRMDA, LRP10, LRP1B,
LRP2, LRP3, LRP5, LRP8, LRRC15, LRRC32, LRRC39, LRRC3B, LRRC43, LRRC49, LRRC56, LRRC66, LRRC73, LRRC8A, LRRC8C, LRRN2, LRRN3, LRRN4, LRTM2, LRTOMT, LSMEM1, LSS, LTB4R, LTB4R2, LTBP3,
LTBP4, LTK, LY6G5B, LY6G5C, LY75, LY75-CD302, LYG1, LYPD5, LYVE1, LZTS3, MAF, MAFB, MAFF, MAFK, MALRD1, MAML3, MAMLD1, MAN1A1, MAN1A2, MAN2C1, MAP2K3, MAP3K21, MAP3K5, MAP7D2, MAPK8IP3,
MAPT, MARCKSL1, MARK4, MAS1, MASP2, MAST2, MB, MBD3, MC1R, MCC, MCF2, MCOLN2, MDGA1, MDH1B, MED12L, MED13L, MED15, MED26, MEF2A, MEGF10, MEGF11, MEGF8, MELTF, METRN, MEX3D,
MFNG, MFSD12, MFSD2B, MGAM2, MGAT3, MGAT4A, MGRN1, MICALL2, MKNK1, MLIP, MLLT6, MLPH, MME, MMP15, MMP17, MMP21, MMP25, MMP28, MMRN1, MMRN2, MOB3C, MPIG6B, MPP4, MPRIP, MRAP2,
MRC1, MROH1, MROH6, MROH8, MROH9, MRPL38, MRPS25, MSANTD1, MSH4, MSI2, MSMO1, MST1, MST1L, MTARC1, MTCL2, MTHFD2L, MTSS1, MTUS2, MUC20, MUSK, MVD, MX1, MX2, MYD88, MYH3,
MYH7B, MYLK3, MYO10, MYO15A, MYO15B, MYO16, MYO18B, MYO1F, MYO3B, MYO5C, MYO7A, MYO7B, MYO9B, MYOZ2, MYOZ3, MYPN, MYRF, MYRFL, NAA25, NAALAD2, NAB1, NABP1, NACAD, NACC1, NANOS1,
NAPB, NAV2, NCALD, NCEH1, NCKAP1L, NCKAP5, NCOA3, NCOR2, NDRG2, NDRG4, NEB, NEBL, NECTIN1, NEIL1, NEUROD2, NFATC1, NFATC2, NFE2L3, NFKB1, NFKBIA, NFKBIE, NFKBIZ, NGFR, NHLH1, NHSL2,
NHSL3, NIBAN3, NINJ1, NINL, NIPA1, NIPAL1, NIPSNAP3A, NIPSNAP3B, NKD1, NKX3-1, NLGN1, NLGN2, NLGN3, NLRC4, NLRC5, NLRP14, NLRP3, NNAT, NOA1, NOCT, NOD2, NOTCH3, NPAS3, NPTX1, NPTXR,
NR2E3, NR3C2, NR4A1, NR4A2, NR4A3, NRBP2, NRG2, NRP2, NSG2, NSUN7, NT5DC3, NTN1, NTNG1, NTNG2, NTRK3, NUDT6, NUP210, NUP210L, NXF1, OAF, OAS1, OAS2, OAS3, OASL, OBSCN,
OGFRL1, OGT, OIT3, OLFM3, OLFML2A, OPALIN, OR2AG1, OR2AG2, OR52N4, OSBPL10, OSR2, OTOGL, OTULINL, P2RX6, P2RX7, P2RY1, PABIR3, PABPC1L, PABPN1, PACS2, PAGR1, PAK3, PALS2, PAN2, PANK3,
PANX1, PANX2, PAPLN, PAQR5, PAQR6, PAQR9, PARP10, PARP12, PARP14, PARP9, PATL2, PCBP3, PCDHA4, PCDHB13, PCDHB15, PCDHB8, PCED1A, PCGF5, PCNX2, PCNX3, PDE3A, PDE4A, PDE4B, PDE6C, PDE9A,
PDGFA, PDGFB, PDXK, PDZD2, PECAM1, PERP, PFKFB4, PGBD5, PGGHG, PHACTR1, PHACTR4, PHKG1, PHYHIP, PIDD1, PIEZO2, PIGL, PIK3AP1, PIK3R3, PIP5K1B, PIP5K1C, PIP5KL1, PIPOX, PITPNC1, PITPNM2, PIWIL2,
PIWIL4, PJVK, PKD1L1, PKD1L3, PKHD1L1, PKIB, PKLR, PKN1, PLA1A, PLA2G12B, PLA2G4A, PLA2G4C, PLA2G6, PLAC8L1, PLAUR, PLB1, PLCH1, PLCH2, PLCL1, PLEC, PLEKHA4, PLEKHA6, PLEKHA7, PLEKHD1, PLEKHG4,
PLEKHG5, PLEKHH1, PLEKHH2, PLEKHM2, PLEKHS1, PLK3, PLSCR1, PLSCR4, PLVAP, PLXDC1, PLXNA2, PLXNA4, PLXNB1, PM20D2, PMAIP1, PMFBP1, PML, PNN, PNPLA3, PNPLA7, PNPT1, PODXL, PODXL2, POLG2, POLN,
POM121, POM121B, POM121C, POU2F2, POU6F1, PPARG, PPEF2, PPL, PPM1F, PPM1K, PPM1L, PPP1R12C, PPP1R42, PPP4R4, PPTC7, PRDM6, PRDM8, PREX1, PRKAR2B, PRKCE, PRLHR, PRLR, PROM2, PRRG1, PRRG4,
PRRT1, PRRT2, PRSS35, PSD, PSD2, PSEN2, PSTPIP1, PTCH2, PTGER3, PTGER4, PTGR2, PTGS2, PTK6, PTPRA, PTPRB, PTPRC, PTPRE, PTPRM, PTPRO, PTPRR, PTPRZ1, PWWP2B, PXN, QRFP, QRICH2,
RAB11FIP3, RAB11FIP4, RAB24, RAB27B, RAB38, RAB8B, RABGEF1, RADIL, RAG1, RAI1, RANBP17, RANBP2, RANBP3L, RAP1GAP2, RAPGEFL1, RAPSN, RARA, RASA3, RASEF, RASGRP3, RASL10A, RASL10B, RASL11A, RASL11B, RASSF5,
RASSF8, RBBP6, RBM25, RBM33, RBM43, RBM47, RBMS1, RCAN2, RCOR1, RCSD1, RDH12, REC114, REC8, REEP3, RELB, RELN, REM2, REXO1, RFX8, RGL2, RGMA, RGS16, RGS22, RGS7BP, RHBDF2,
RHBDL1, RHOH, RHOQ, RIC3, RIGI, RILP, RIMS1, RIN3, RIPOR3, RNASE4, RND1, RND2, RNF144A, RNF149, RNF152, RNF157, RNF207, RNF213, RNF39, RNFT2, RNPC3, RNPEPL1, RPL12, RPL18A, RPLP1,
RPS12, RPS16, RPS6KA5, RPS6KA6, RPS6KC1, RPS6KL1, RPSA, RPSA2, RRAD, RRP12, RSAD2, RSPH4A, RSPO2, RSPO3, RSRP1, RTN1, RTP4, RUBCN, RUNX1, RUNX3, RXFP1, RYR1, RYR3, S1PR1, S1PR3,
SACK1B, SACK1H, SAMD3, SAMD4A, SAMHD1, SAPCD2, SARM1, SBF1, SC5D, SCARF1, SCARF2, SCART1, SCN11A, SCN2A, SCN3A, SCN4A, SCN5A, SCNN1A, SCRIB, SCUBE2, SCX, SDC3, SDC4, SEC14L2, SEC16A,
SEC31B, SECTM1, SELENOI, SELENOP, SELPLG, SEMA3A, SEMA3D, SEMA3F, SEMA4A, SEMA4D, SEMA5B, SEMA6D, SEPTIN4, SERPINB9, SERPINC1, SERPINE3, SFPQ, SGIP1, SGK2, SH2B3, SH2D5, SH2D6, SH3BP1, SH3GLB2, SH3PXD2B,
SH3RF3, SHANK1, SHANK2, SHANK3, SHC2, SHF, SHFL, SHISA2, SHISAL1, SIDT1, SIM1, SIPA1L2, SIPA1L3, SIRAL2, SKI, SLC10A1, SLC11A1, SLC12A1, SLC12A7, SLC15A3, SLC16A10, SLC16A12, SLC16A6, SLC16A8, SLC16A9,
SLC17A8, SLC17A9, SLC18A3, SLC18B1, SLC19A1, SLC19A2, SLC1A2, SLC1A3, SLC22A1, SLC22A2, SLC22A3, SLC24A2, SLC24A5, SLC25A18, SLC25A22, SLC25A27, SLC25A28, SLC25A34, SLC25A35, SLC25A37, SLC26A1, SLC26A4, SLC26A5, SLC26A7, SLC29A2,
SLC29A4, SLC2A13, SLC2A9, SLC30A1, SLC30A8, SLC31A2, SLC35G1, SLC37A1, SLC37A2, SLC39A5, SLC41A2, SLC43A1, SLC43A2, SLC44A2, SLC45A3, SLC48A1, SLC49A3, SLC4A10, SLC51A, SLC5A2, SLC6A12, SLC6A13, SLC6A16, SLC6A17, SLC6A4,
SLC6A6, SLC71A1, SLC71A2, SLC7A14, SLC7A2, SLC7A5, SLC7A7, SLC7A8, SLC8A2, SLC8A3, SLC9A2, SLC9A4, SLC9A5, SLC9A8, SLC9C1, SLCO1C1, SLCO2B1, SLCO4A1, SLCO5A1, SLFN11, SLFN13, SMCO2, SMOC1, SMPD3, SMTNL1,
SMURF1, SNAI3, SNAP91, SNCAIP, SNORC, SNRNP70, SNX22, SNX31, SOCS1, SORL1, SOWAHA, SOWAHB, SOWAHC, SOX15, SOX5, SOX6, SOX8, SOX9, SP110, SPACDR, SPAG7, SPATA13, SPATA16, SPDYE4, SPG7,
SPHK1, SPHKAP, SPIDR, SPIRE2, SPOCK2, SPOCK3, SPON1, SPRED1, SPRED3, SPRN, SPRY2, SPRY4, SPTBN2, SPTBN4, SPTBN5, SRGAP3, SRMS, SRRM3, SRSF5, SSTR2, SSUH2, ST8SIA2, STAB1, STAP2, STAR,
STARD4, STARD8, STAT2, STC1, STEAP3, STING1, STK33, STK36, STK38L, STMN3, STOML1, STPG2, STRA6, STX1B, STXBP5L, SUN3, SVIL, SYCE1L, SYNE3, SYNGAP1, SYNJ2, SYNM, SYT12, SYT14, SYT17,
SYTL1, TAF1C, TAFA2, TAGAP, TAP1, TAP2, TAS2R4, TAT, TBC1D16, TBC1D2B, TBC1D32, TBC1D8, TBKBP1, TBR1, TBX19, TBX3, TBXAS1, TC2N, TCF7L1, TDRD12, TDRD6, TDRD7, TDRP, TECTA, TEKT2,
TEKTIP1, TEX22, TEX29, TF, TFAP2E, TG, THAP2, THBD, THBS4, THEM5, THEMIS, THEMIS2, THOC6, THSD1, THTPA, TIAM2, TICAM1, TIGD3, TIGIT, TIMM8A, TINAG, TJP2, TLCD2, TLL1, TLL2,
TMC4, TMCC2, TMEM100, TMEM106A, TMEM119, TMEM140, TMEM170B, TMEM178A, TMEM182, TMEM184A, TMEM191B, TMEM191C, TMEM229B, TMEM232, TMEM236, TMEM245, TMEM253, TMEM40, TMEM41B, TMEM44, TMEM50B, TMEM74, TMEM81, TMPRSS5, TMTC1,
TMTC2, TNFAIP2, TNFAIP3, TNFAIP8, TNFRSF10A, TNFRSF10B, TNFRSF10C, TNFRSF10D, TNFRSF11A, TNFRSF14, TNFRSF1B, TNFRSF9, TNFSF10, TNFSF12, TNFSF12-TNFSF13, TNFSF13B, TNIK, TNK1, TNK2, TNXA, TNXB, TOGARAM2, TOMT, TOR4A, TOX,
TP63, TPRG1, TRAF1, TRANK1, TREH, TREX2, TRHDE, TRIM14, TRIM25, TRIM26, TRIM36, TRIM44, TRIM56, TRIM66, TRIM69, TRIM72, TRIML2, TRIO, TRMT9B, TRNP1, TRPC1, TRPC3, TRPM3, TRPV1, TRPV4,
TSKU, TSLP, TSPAN18, TSPYL1, TSPYL6, TTC39A, TTLL3, TTYH3, TULP4, TWSG1, TXK, TXLNB, TYMP, TYSND1, UBA7, UBAP2, UBE2L6, UBOX5, UBQLNL, UBXN11, UCN2, UGT3A1, UGT3A2, UHMK1, ULK1,
UNC13A, UNC13D, UNC5C, UNC79, UNC80, UNC93B1, UPB1, UPK1B, UPK3B, USP18, USP41P, USP44, USP45, USP49, UTS2B, VAMP1, VANGL2, VCAM1, VMAC, VOPP1, VPS36, VPS9D1, VSIG10L, VSIR, VTN,
VWC2L, VWCE, VWF, WBP1, WDFY4, WDR37, WDR86, WDR91, WDR97, WFIKKN2, WHRN, WIZ, WNT16, WNT2B, WSB1, XAF1, XIAP, XIRP1, ZBP1, ZBTB21, ZBTB43, ZBTB46, ZC3H12A, ZC3H12C, ZC3H12D,
ZC3HAV1, ZCCHC24, ZDHHC11, ZDHHC11B, ZDHHC23, ZDHHC8, ZFC3H1, ZFHX3, ZFP36L2, ZFP41, ZFPM1, ZFPM2, ZFTA, ZFYVE27, ZNF107, ZNF208, ZNF219, ZNF267, ZNF358, ZNF385A, ZNF423, ZNF469, ZNF597, ZNF670, ZNF697,
ZNF707, ZNF729, ZNF878, ZNF880, ZNF91, ZNF99, ZNFX1, ZNRF2, ZNRF3, ZPLD1, ZRSR2, ZRSR2P1, ZSWIM6, ZZEF1
